# Interneuron, Blood vessel

Organism: Homo sapiens
Source: CellMarker 2.0
Tissue: Blood vessel
Condition: normal

Marker genes (1):
- GAD1 (glutamate decarboxylase 1): experiment (PMID 32401820)

Cell Ontology: CL:0000099
Papers: Vascularized human cortical organoids (vOrganoids) model cortical development in vivo. PLoS biology 2020 (PMID 32401820)
